acute orbital inflammation
Homo sapiens, Harmonizome dataset DISEASES Text-mining Gene-Disease Association Evidence Scores

Set type: disease
Association: gene-disease associations from automated text-mining of biomedical literature
Measurement: association by text-mining

Genes (18):
- PGBD1 (piggyBac transposable element derived 1)
- NT5C2 (5'-nucleotidase, cytosolic II)
- SEPTIN2 (septin 2)
- BIN1 (bridging integrator 1)
- TPT1 (tumor protein, translationally-controlled 1)
- OPA1 (OPA1 mitochondrial dynamin like GTPase)
- LAX1 (lymphocyte transmembrane adaptor 1)
- COX5A (cytochrome c oxidase subunit 5A)
- CRP (C-reactive protein)
- IRF6 (interferon regulatory factor 6)
- LTA (lymphotoxin alpha)
- FLNA (filamin A)
- PIGA (phosphatidylinositol glycan anchor biosynthesis class A)
- PDPN (podoplanin)
- ASRGL1 (asparaginase and isoaspartyl peptidase 1)
- CTLA4 (cytotoxic T-lymphocyte associated protein 4)
- NCAM1 (neural cell adhesion molecule 1)
- CD4 (CD4 molecule)
